meningococcal meningitis
Xenopus tropicalis, Alliance of Genome Resources disease annotations

A bacterial meningitis that has material basis in Neisseria meningitidis infection.

Identifier: DOID:0080176
Synonyms: meningococcic meningitis
Parent terms: is a Meningococcal Infections; is a bacterial meningitis
Evidence codes: IEA electronic annotation

Associated genes (5):
- LOC100485927 (toll-like receptor 2 type-2): implicated via orthology, IEA based on TLR2 (Hsa)
- marco (macrophage receptor with collagenous structure): marker via orthology, IEA based on Marco (Rno)
- mmp13l (matrix metallopeptidase 13 (collagenase 3) like): marker via orthology, IEA based on Mmp13 (Rno)
- mmp9.2 (matrix metallopeptidase 9 gene 2): marker via orthology, IEA based on Mmp9 (Rno)
- tlr2 (toll like receptor 2): implicated via orthology, IEA based on TLR2 (Hsa)
